Organism: Danio rerio
Source: FishEnrichr library Phenotype GeneRIF Predicted zscore
Set type: genes predicted for the term from their co-expression with genes already linked to it

Genes (63):
enpp1, spi1b, gatd3l, marchf8, camk1gb, m17, inaa, aicda, cdc14aa, hs3st3l, guca1ab.1, mmp9, hipk2, rbp3, tfec, six3b, opn1lw1, pmaip1, tnfb, rhol, gnb1a, guca1c, ip6k2a, mpeg1.1, rac2,
fgf5, elovl4b, il4, trpv1, tnfa, cxcl8a, havcr1, cap1, reep6, il6, ndrg1b, cxcl8b.1, nrl, six7, opn1sw2, mtf1, gnb5b, inab, prnpa, lyn, rest, rgs2, tspan36, csf3a, crb1,
gpr132b, slc7a7, opn4.1, gpr84, chrna6, unc119a1, nme2a, gadd45aa, cdh6, raf1a, rho, pik3cd, smad7

Gene list: cellular response to UV
